# regulation of ventricular cardiac muscle cell membrane repolarization

Organism: Macaca mulatta
Source: Gene Ontology annotations
Aspect: biological process
Evidence codes: IBA biological aspect of ancestor; IEA electronic annotation

Any process that modulates the establishment or extent of a membrane potential in the polarizing direction towards the resting potential in a ventricular cardiomyocyte.

Genes annotated directly (3):
- KCNE3 (potassium voltage-gated channel subfamily E regulatory subunit 3): involved in, IBA
- KCNE4 (potassium voltage-gated channel subfamily E regulatory subunit 4): involved in, IBA
- KCNH6 (potassium voltage-gated channel subfamily H member 6): involved in, IBA

Genes annotated directly: involved in, IEA (6):
SCN5A, ANK2, CAV3, AKAP9, CACNA2D1, KCNQ1

Genes annotated directly: involved in, IBA; IEA (4):
- KCNE5 (potassium voltage-gated channel subfamily E regulatory subunit 5)
- KCNH2 (potassium voltage-gated channel subfamily H member 2)
- MRPS6 (mitochondrial ribosomal protein S6)
- SCN4B (sodium voltage-gated channel beta subunit 4)

Further genes annotated to more specific terms (2):
- RNF207 (ring finger protein 207)
- CASQ2 (calsequestrin 2)

Identifier: GO:0060307
Synonyms: regulation of ventricular cardiac muscle cell repolarization; regulation of ventricular cardiomyocyte membrane repolarization
Parent terms: is a regulation of cardiac muscle cell membrane repolarization
Regulates: regulates ventricular cardiac muscle cell membrane repolarization
Child terms with annotated genes: regulation of membrane repolarization during ventricular cardiac muscle cell action potential (3)
